Organism: Homo sapiens
Source: Rat Genome Database disease ontology annotations
Evidence codes: IAGP association of genotype and phenotype

Genes annotated directly (1):
- H6PD (hexose-6-phosphate dehydrogenase/glucose 1-dehydrogenase): IAGP from ClinVar; IAGP from OMIM; IAGP from ClinVar PMID:16356929; 2 more

Disease: cortisone reductase deficiency 1
A cortisone reductase deficiency that is characterized by failure to regenerate cortisol via the enzyme 11-beta-hydroxysteroid dehydrogenase which requires NADPH regeneration by hexose-6-phosphate dehydrogenase, resulting in ACTH-mediated adrenal hyperandrogenism. It has material basis in autosomal recessive inheritance of homozygous or compound heterozygous mutation in the hexose-6-phosphate dehydrogenase gene (H6PD) on chromosome 1p36.
Identifier: DOID:0090141
Synonyms: CORTRD1; H6PD-related condition
Parent terms: is a autosomal recessive disease; is a cortisone reductase deficiency
